puffs
Homo sapiens, Harmonizome dataset GeneRIF Biological Term Annotations

Set type: biological term
Association: gene-biological term associations from literature-supported statements describing functions of genes
Measurement: association by literature curation

Genes (7):
- DRD2 (dopamine receptor D2)
- SLC6A4 (solute carrier family 6 member 4)
- DRD4 (dopamine receptor D4)
- ANKK1 (ankyrin repeat and kinase domain containing 1)
- OPRM1 (opioid receptor mu 1)
- RAB4A (RAB4A, member RAS oncogene family)
- SLC6A3 (solute carrier family 6 member 3)
